# Waisman syndrome

Organism: Homo sapiens
Source: Enrichr library DisGeNET
Set type: genes associated with a disease
Resource: https://www.disgenet.org

Genes (12):
ERVK-11, ERVK-19, IVNS1ABP, KRT126P, KRT13, KRT4, KRT7, MAPK8, PHGDH, PTPN11, RAB39B, XAF1
